Organism: Homo sapiens
Source: Harmonizome

BAD, FOXO4, MDM2, TSC2 (PMC2864389__F1; PI3K/AKT signaling pathway (Pathway Figure Optical Character Recognition, ))
ADAM10, CD40, IL4R, STAT6 (PMC3243812__F8; Beta2-adrenergic receptor engagement on a B cell that will make IgE uses a unique signaling pathway to increase the level of IgE produced (Pathway Figure Optical Character Recognition, ))
ABCC1, ABCG2, ASAH1, SP1 (PMC3103318__F7; Model pathway for genistein-induced ASAH1 transcription in MCF-7 cells (Pathway Figure Optical Character Recognition, ))
MTOR, PDK1, PTEN (PMC1052008__F1; Activation of PI3K/Akt signaling in adaptive versus maladaptive hypertrophy (Pathway Figure Optical Character Recognition, ))
MAL, MYD88, TLR4, TNF (PMC3186711__F8; A model of the role of TLR4 signaling pathways in regulating TNFA expression (Pathway Figure Optical Character Recognition, ))
CD44, CDC42, ERBB2, GRB2, ICAM1, SRC (PMC2150790__F9; The signaling pathways activated by N (Pathway Figure Optical Character Recognition, ))
ABL1, BCR, FLT3 (PMC3159521__F2; Pre-B-cell-receptor signaling is regulated by a feed-back loop via Ikaros and Aiolos (Pathway Figure Optical Character Recognition, ))
EGFR, KLF11, PDK1, SIN3A (PMC2857022__F7; Mechanistic model of KLF11-mediated tumor suppression and its antagonism by an oncogenic pathway (Pathway Figure Optical Character Recognition, ))
MMP2, MMP9, MTOR, TGFBR1 (PMC2789270__F1; TGFB: A New Role for an Old AktTOR (Pathway Figure Optical Character Recognition, ))
DND1, NPR1, TF (PMC3095361__F9; ROS, elicitor and hormone regulation of O3-induced CRKs (Pathway Figure Optical Character Recognition, ))
CYP1A2, CYP2A6, CYP2B6, CYP2C9 (PMC3010754__F1; Effect of Host Genetic Variation on the Pharmacokinetics and Clinical Response of Non-nucleoside Reverse Transcriptase Inhibitors (Pathway Figure Optical Character Recognition, ))
APC, IL21, TH (PMC2754507__F1; Hypothetical view of the pathogenic effects of IL-15 and IL-21 in celiac disease (Pathway Figure Optical Character Recognition, ))
ATF1, CREM, DRD2, MTOR, PDK1, PTEN (PMC2939266__F3; Dopamine-sensitive signaling via adenylyl cyclase (AC), phospholipase C (PLC), and phosphatidylinositol-3-kinase (PI3K) systems (Pathway Figure Optical Character Recognition, ))
APAF1, BAX, BID, CASP9, FADD, FAS (PMC2956119__F1; This figure shows the two distinct but ultimately converging apoptosis signaling pathways in mammals (Pathway Figure Optical Character Recognition, ))
EGFR, EGR1, GRB2, KY, MYD88, SRC (PMC2879321__F1; Signal transduction induced in endothelial cells by growth factor receptors involved in angiogenesis (Pathway Figure Optical Character Recognition, ))
GRB2, MMP9, PDK1, PDK2, RAF1 (PMC2713381__F8; MMP-9 controls Schwann cell proliferation and phenotypic remodeling via IGF-1 and ErbB receptor-mediated activation of MEK/ERK pathway (Pathway Figure Optical Character Recognition, ))
BCR, CD40, LTBR, RELB, TRAF3 (PMC2975941__F2; Classical and non-canonical NFKB pathways (Pathway Figure Optical Character Recognition, ))
KIF3A, KIF3B, WWP2 (PMC2822520__F7; A working model for endosomal transport involving CLC-5 and KIF3B interaction in polarized cells (Pathway Figure Optical Character Recognition, ))
APP, DCC, SRC (PMC3221598__F3; Protease Regulation: The Yin and Yang of neural development and disease (Pathway Figure Optical Character Recognition, ))
HGF, HNF4A, USF1 (PMC2781394__F8; HGF-mediated inhibition of gluconeogenesis in primary hepatocytes (Pathway Figure Optical Character Recognition, ))
CD28, CD4, CD80, CTLA4 (PMC1860592__F2; Biologic therapies: what and when? (Pathway Figure Optical Character Recognition, ))
IL16, IL1B, TLR4, TNF (PMC3023527__F7; Schematic summary of the results showing the consequences of mPGES-1 mediated PGE2synthesis for LPS-induced neuroinflammation (Pathway Figure Optical Character Recognition, ))
DAXX, FADD, FAS (PMC1503662__F7; UV-induced apoptotic signaling pathway (Pathway Figure Optical Character Recognition, ))
MAF, MAX, TRAF2 (PMC3233564__F3; Mammalian MAPK signaling pathways (Pathway Figure Optical Character Recognition, ))
APC, TF, TFPI, VWF (PMC2866107__F5; Current Status of Xenotransplantation and Prospects for Clinical Application (Pathway Figure Optical Character Recognition, ))
IRF3, MYD88, TLR4 (PMC3051174__F3; TLR4 signaling - a converged immune response pathway for hemorrhagic shock and septic shock (Pathway Figure Optical Character Recognition, ))
IDE, LDLR, LRP1, VLDLR (PMC2908393__F4; Apolipoprotein E and its receptors in Alzheimer's disease: pathways, pathogenesis and therapy (Pathway Figure Optical Character Recognition, ))
F3, MAG, NOTCH1 (PMC2613471__F1; Revisiting Notch in remyelination of multiple sclerosis lesions (Pathway Figure Optical Character Recognition, ))
AGO2, DROSHA, RAN (PMC3004524__F4; Model of pri-miRNA processing and localization (Pathway Figure Optical Character Recognition, ))
CD14, CNTF, LBP, LIF, OSM, POMC (PMC209477__F2; gp130 cytokine family pathways on anterior pituitary cells (Pathway Figure Optical Character Recognition, ))

Collection: PFOCR Pathway Figure Associations 2023
